# DAPK1 (death associated protein kinase 1)

Organism: Homo sapiens
Source: KEA3, BioGRID 2021 library
Content: binding partners from BioGRID

Interacting proteins (142):
- ATF6 (activating transcription factor 6)
- ABLIM1 (actin binding LIM protein 1)
- TSC2 (TSC complex subunit 2)
- VN1R1 (vomeronasal 1 receptor 1)
- PHKG2 (phosphorylase kinase catalytic subunit gamma 2)
- TWF1 (twinfilin actin binding protein 1)
- SCRN3 (secernin 3)
- TTLL3 (tubulin tyrosine ligase like 3)
- UNC5B (unc-5 netrin receptor B)
- SH2D2A (SH2 domain containing 2A)
- DUS1L (dihydrouridine synthase 1 like)
- PPP2CA (protein phosphatase 2 catalytic subunit alpha)
- VGLL4 (vestigial like family member 4)
- MCM10 (minichromosome maintenance 10 replication initiation factor)
- STARD3 (StAR related lipid transfer domain containing 3)
- WWTR1 (WW domain containing transcription regulator 1)
- PPP1R14A (protein phosphatase 1 regulatory inhibitor subunit 14A)
- TTC27 (tetratricopeptide repeat domain 27)
- PIM2 (Pim-2 proto-oncogene, serine/threonine kinase)
- AHDC1 (AT-hook DNA binding motif containing 1)
- CAPRIN1 (cell cycle associated protein 1)
- ZMYM5 (zinc finger MYM-type containing 5)
- ERP44 (endoplasmic reticulum protein 44)
- AGR2 (anterior gradient 2, protein disulphide isomerase family member)
- SARNP (SAP domain containing ribonucleoprotein)
- H2BC9 (H2B clustered histone 9)
- SPATS2 (spermatogenesis associated serine rich 2)
- SVIL (supervillin)
- LNX1 (ligand of numb-protein X 1)
- SLAIN2 (SLAIN family member 2)
- TNFRSF1A (TNF receptor superfamily member 1A)
- RPAP3 (RNA polymerase II associated protein 3)
- RFC5 (replication factor C subunit 5)
- ORMDL2 (ORMDL sphingolipid biosynthesis regulator 2)
- CAPZA2 (capping actin protein of muscle Z-line subunit alpha 2)
- CUL3 (cullin 3)
- DDX5 (DEAD-box helicase 5)
- MYL12B (myosin light chain 12B)
- BAIAP2 (BAR/IMD domain containing adaptor protein 2)
- ARRDC1 (arrestin domain containing 1)
- CDC42EP3 (CDC42 effector protein 3)
- PPP2R2D (protein phosphatase 2 regulatory subunit Bdelta)
- ACTC1 (actin alpha cardiac muscle 1)
- LRRK2 (leucine rich repeat kinase 2)
- ABL1 (ABL proto-oncogene 1, non-receptor tyrosine kinase)
- JHY (junctional cadherin complex regulator)
- RPL41 (ribosomal protein L41)
- GTF2F1 (general transcription factor IIF subunit 1)
- MTHFD2 (methylenetetrahydrofolate dehydrogenase (NADP+ dependent) 2, methenyltetrahydrofolate cyclohydrolase)
- FAM107A (family with sequence similarity 107 member A)
- CDC42SE1 (CDC42 small effector 1)
- ZAP70 (zeta chain of T cell receptor associated protein kinase 70)
- SCYL1 (SCY1 like pseudokinase 1)
- FBXL14 (F-box and leucine rich repeat protein 14)
- PPP2R5A (protein phosphatase 2 regulatory subunit B'alpha)
- MAPK1 (mitogen-activated protein kinase 1)
- NCBP3 (nuclear cap binding subunit 3)
- MYO1B (myosin IB)
- BAG2 (BAG cochaperone 2)
- POLR2M (RNA polymerase II subunit M)
- TPM3 (tropomyosin 3)
- KRIT1 (KRIT1 ankyrin repeat containing)
- UNC5C (unc-5 netrin receptor C)
- DUX3 (double homeobox 3)
- APEX2 (apurinic/apyrimidinic endodeoxyribonuclease 2)
- PWP1 (PWP1 homolog, endonuclein)
- TSC1 (TSC complex subunit 1)
- LIMA1 (LIM domain and actin binding 1)
- LMF2 (lipase maturation factor 2)
- TRAPPC2 (trafficking protein particle complex subunit 2)
- TAS2R60 (taste 2 receptor member 60)
- HYCC2 (hyccin PI4KA lipid kinase complex subunit 2)
- CNTROB (centrobin, centriole duplication and spindle assembly protein)
- DTWD1 (DTW motif tRNA-uridine aminocarboxypropyltransferase 1)
- PDCD6 (programmed cell death 6)
- SCEL (sciellin)
- CCDC149 (coiled-coil domain containing 149)
- YWHAQ (tyrosine 3-monooxygenase/tryptophan 5-monooxygenase activation protein theta)
- IKBKG (inhibitor of nuclear factor kappa B kinase regulatory subunit gamma)
- PRR16 (proline rich 16)
- EEF2 (eukaryotic translation elongation factor 2)
- NR3C1 (nuclear receptor subfamily 3 group C member 1)
- DENND1C (DENN domain containing 1C)
- TNIP2 (TNFAIP3 interacting protein 2)
- STUB1 (STIP1 homology and U-box containing protein 1)
- PCP4 (Purkinje cell protein 4)
- IFI30 (IFI30 lysosomal thiol reductase)
- UNC5A (unc-5 netrin receptor A)
- DAPK1 (death associated protein kinase 1)
- TPD52L1 (TPD52 like 1)
- RCHY1 (ring finger and CHY zinc finger domain containing 1)
- C11orf65 (chromosome 11 open reading frame 65)
- PIM1 (Pim-1 proto-oncogene, serine/threonine kinase)
- FIBP (FGF1 intracellular binding protein)
- HYOU1 (hypoxia up-regulated 1)
- ZMAT4 (zinc finger matrin-type 4)
- SGK2 (serum/glucocorticoid regulated kinase 2)
- LIMS1 (LIM zinc finger domain containing 1)
- NECAB1 (N-terminal EF-hand calcium binding protein 1)
- CCNDBP1 (cyclin D1 binding protein 1)
- LRRK1 (leucine rich repeat kinase 1)
- CALM1 (calmodulin 1)
- TP53 (tumor protein p53)
- PAK6 (p21 (RAC1) activated kinase 6)
- TMOD3 (tropomodulin 3)
- PAPSS2 (3'-phosphoadenosine 5'-phosphosulfate synthase 2)
- PPP2R1B (protein phosphatase 2 scaffold subunit Abeta)
- PPP2R1A (protein phosphatase 2 scaffold subunit Aalpha)
- FBXW11 (F-box and WD repeat domain containing 11)
- FADD (Fas associated via death domain)
- KLHL20 (kelch like family member 20)
- TUBB4B (tubulin beta 4B class IVb)
- MYO1D (myosin ID)
- IVNS1ABP (influenza virus NS1A binding protein)
- SPRR2G (small proline rich protein 2G)
- CBLB (Cbl proto-oncogene B)
- LOXL2 (lysyl oxidase like 2)
- NECAP1 (NECAP endocytosis associated 1)
- HSP90AA1 (heat shock protein 90 alpha family class A member 1)
- CAPZB (capping actin protein of muscle Z-line subunit beta)
- EPHA1 (EPH receptor A1)
- RAPGEF3 (Rap guanine nucleotide exchange factor 3)
- GASK1B (golgi associated kinase 1B)
- TBC1D22B (TBC1 domain family member 22B)
- MIB1 (MIB E3 ubiquitin protein ligase 1)
- CMTM4 (CKLF like MARVEL transmembrane domain containing 4)
- BECN1 (beclin 1)
- CORO1C (coronin 1C)
- LINC02875 (long independently transcribed non-coding RNA 2875)
- SRSF10 (serine and arginine rich splicing factor 10)
- MAPK3 (mitogen-activated protein kinase 3)
- MRGBP (MRG domain binding protein)
- SNURF (SNRPN upstream open reading frame)
- RASGRP2 (RAS guanyl releasing protein 2)
- HRAS (HRas proto-oncogene, GTPase)
- SNX9 (sorting nexin 9)
- RHBDD1 (rhomboid domain containing 1)
- ARRDC1-AS1 (ARRDC1 antisense RNA 1)
- MDM2 (MDM2 proto-oncogene)
- ST13 (ST13 Hsp70 interacting protein)
- SNRPA (small nuclear ribonucleoprotein polypeptide A)
- PRKAG2 (protein kinase AMP-activated non-catalytic subunit gamma 2)
